microRNA set: UAUACGA
Species: Mus musculus
Database: miEAA, miRBase Seed family mature

microRNAs (1):
- mmu-let-7d-3p
